Organism: Caenorhabditis elegans
Source: WormBase development annotations

Genes expressed at this stage: WBPaper00040986 (72):
- alr-1 (Homeobox ARX homolog alr-1)
- ama-1 (DNA-directed RNA polymerase II subunit RPB1)
- attf-4 (AT hook-containing protein attf-4)
- B0310.2 (C2H2-type domain-containing protein;Putative zinc finger protein B0310.2)
- C25D7.10 (TPT domain-containing protein)
- C50F7.5 (Basic proline-rich protein)
- cdc-5L (Cell division cycle 5-like protein)
- ceh-16 (Homeobox protein engrailed-like ceh-16)
- ceh-21 (Homeobox protein ceh-21)
- ceh-32 (Homeobox protein ceh-32)
- ceh-41 (Homeobox domain-containing protein)
- ceh-43 (Homeobox domain-containing protein;Homeobox protein ceh-43)
- ceh-6 (Homeobox protein ceh-6)
- cep-1 (Transcription factor cep-1)
- cnd-1 (Neurogenic differentiation factor 1)
- dhhc-10 (Palmitoyltransferase)
- die-1 (C2H2-type domain-containing protein)
- dpy-31 (Zinc metalloproteinase dpy-31)
- dsl-1 (Delta-like protein dsl-1)
- eef-1A.1 (Elongation factor 1-alpha)
- egl-27 (Egg-laying defective protein 27;GATA-type domain-containing protein)
- egl-5 (Homeobox protein egl-5)
- elt-1 (GATA-type domain-containing protein;Transcription factor elt-1)
- elt-6 (Transcription factor elt-6)
- eor-1 (C2H2-type domain-containing protein;Zinc finger protein)
- F16B12.6 (DUF7747 domain-containing protein)
- F21D5.9 (C2H2-type domain-containing protein)
- fkh-4 (Forkhead box protein fkh-4)
- gadr-1 (pseudo)
- ges-1 (Gut esterase 1)
- glp-1 (glp-1/Notch intracellular domain)
- lin-11 (Protein lin-11)
- lin-26 (Transcription factor lin-26)
- lin-32 (Protein lin-32)
- lin-39 (Homeobox protein lin-39)
- lsy-27 (Zinc finger protein lsy-27)
- mab-5 (Homeobox protein mab-5)
- madf-10 (MADF domain-containing protein)
- mir-57 (ncRNA)
- mnm-2 (Zinc finger protein mnm-2)
- moe-3 (CCCH-type zinc finger protein moe-3)
- myrf-2 (Myelin regulatory factor homolog 2, N-terminal)
- nfyb-1 (Nuclear transcription factor Y subunit nfyb-1)
- nhr-171 (Nuclear receptor domain-containing protein)
- nhr-23 (Nuclear hormone receptor family member nhr-23)
- nhr-25 (Nuclear hormone receptor family member nhr-25)
- nhr-49 (NR LBD domain-containing protein;Nuclear hormone receptor family member nhr-49)
- nhr-68 (NR LBD domain-containing protein;Nuclear hormone receptor family member nhr-68)
- nhr-69 (Nuclear hormone receptor family member nhr-69)
- pal-1 (Homeobox protein pal-1)
- pbrm-1 (Bromo domain-containing protein;HMG box domain-containing protein)
- pgp-3 (Multidrug resistance protein pgp-3)
- pha-4 (Defective pharyngeal development protein 4)
- pros-1 (Homeobox protein prospero homolog 1)
- R144.3 (C2H2-type domain-containing protein)
- rad-54.L2 (Helicase ARIP4;Helicase ATP-binding domain-containing protein)
- rbm-26 (C3H1-type domain-containing protein;RRM domain-containing protein)
- saeg-2 (Suppressor of activated egl-4 protein 2)
- sdz-28 (BTB domain-containing protein)
- sma-9 (Transcription factor sma-9)
- sup-37 (C2H2-type domain-containing protein)
- swsn-7 (ARID domain-containing protein;SWI/SNF chromatin remodeling complex subunit swsn-7)
- T22C8.3 (C2H2-type domain-containing protein)
- tbx-11 (Putative T-box protein 11)
- tbx-8 (T-box transcription factor tbx-8)
- tbx-9 (T-box transcription factor tbx-9)
- tlp-1 (Zinc finger protein tlp-1)
- tps-2 (Alpha,alpha-trehalose-phosphate synthase;Trehalose-6-phosphate phosphatase C-terminal domain-containing protein)
- ttx-3 (LIM/homeobox protein ttx-3)
- unc-130 (Forkhead box protein unc-130)
- vab-7 (Homeobox protein vab-7)
- zip-8 (bZIP transcription factor 8)

Life stage: 302 min post first-cleavage Ce
The time period encompassing the 302nd minute post first cleavage at 20 Centigrade with respect to Sulston's lineage tree.
Identifier: WBls:0000413
Parent terms: is a occurrent; is a C. elegans life stage occurring during enclosing embryo; part of enclosing embryo Ce
